Set: mRNA_NIPBL_20720539
Species: Homo sapiens
Database: Harmonizome dataset ESCAPE Omics Signatures of Genes and Proteins for Stem Cells
Study: PMID:20720539
Set type: PubMedID
Association: gene-PubMedID associations by PubMedID of publication reporting gene signature
Measurement: association by data aggregation

Genes (2164):
CENPM, SLC41A1, MACROD2, DNAJB9, CNGA3, PDPK1, G6PC2, HERC4, GIN1, H4C6, CIAO3, MAST1, PGCKA1, SIRT3, CHKA, IGF2BP1, MTF2, BNIP5, EED, GDF1, SIN3A, LAP3, STYXL2, DGAT2, MAPK6,
ARG2, ARHGEF3, ATAD3A, ERAS, TH, IGFBP7, CDX2, TCL1A, FGFR3, TNS3, THRSP, FXR2, RPP40, C1QBP, CAMK1D, OAS3, CTNNBL1, DNMT3A, MXD3, CABS1, INSIG1, SEMA7A, DPPA5, RNF125, HTRA1,
SLC25A25, SF3B1, DIRAS1, TESK2, LIAS, ENPP4, GPANK1, PDGFC, MRPS16, MDN1, LMNB2, KRAS, SLC5A2, FARSB, NOL8, MPHOSPH8, PECR, LOXL4, SUPV3L1, HSD17B14, GBX2, IRAK3, CPEB1, CD68, RACGAP1,
SYNM, GSE1, DMC1, THEM4, PPID, FOXO1, PFN4, FAM13C, ARMC2, CIMAP2, INTU, BAZ2A, ATP5MC1, TADA3, PIGL, GPATCH4, ERO1B, MCM8, PRDX6, PABPC4, TNFSF13, SRPRB, ADARB1, ASH2L, GTSF1L,
EMC9, FOXO6, CRTAC1, MBD4, BMAL1, SMOX, CELA1, TBX4, PLA2G6, COX10, CNTF, PLLP, H2AC8, LSS, JARID2, SEC14L4, SMC1B, GTF2H1, REXO1, CKB, PDCD11, ACOT8, VMA12, CDT1, HORMAD1,
CXCL14, NHP2, C8orf76, MAPT, ANGPTL6, TPO, SMARCD2, CCDC3, CTH, CFAP91, SHCBP1L, CD79B, NAA16, NFATC2IP, OXCT1, FASTKD1, TLE6, SLC25A15, GAREM1, ENDOG, FXYD5, SETDB1, CNOT10, MAK16, PDCL2,
KIF11, ABCD3, ADGRE5, GFRA4, NXT2, ARIH1, FBLN1, DAPK2, DACT2, SSBP4, LONP1, NAA50, TMEM160, CYSRT1, H4C16, ABCA1, INSYN1, CBFA2T2, AIRE, TMTC1, RAB3A, ORC1, ABCC5, NR1D2, KCMF1,
CNDP2, AGTRAP, TIPARP, NUFIP1, PPP1R2, TEX19, MYBL2, EGLN3, ICAM4, NOP56, MAEL, DDX18, AP5Z1, HOMER1, KLF3, NCKAP1L, CATSPERG, CDHR1, OCEL1, KRI1, LYST, SF1, IQGAP3, TRA2B, DTL,
GABBR1, PPEF2, SLC35F2, PLA2G10, KYAT3, GJB1, CFAP161, CLVS2, TBX3, ERG, MXD1, TONSL, CDK5RAP1, POLR1A, SLC25A1, MFAP5, KISS1, PLVAP, ENOPH1, OAS1, TCTN3, DNER, PRSS50, DIS3, BCAT2,
CDH15, CAPRIN2, MTUS1, MAGEB2, RCC2, AOC2, MRPL47, PMAIP1, PDSS1, RAPGEF6, TEX2, ARNT, SOX18, AASDH, BYSL, ELAC2, INA, SLC24A1, DUS3L, MID1IP1, ANO9, SLC25A12, SLC15A1, MAK, PLEKHB1,
PCNT, FXYD4, DCC, ESCO2, NLN, PTPRVP, EPAS1, NOL9, SLC1A3, MDM4, GTF2A1, DDX3X, LACTB2, SRRT, RHEBL1, TBL2, RFX2, STX3, PIM1, KLF2, KLF5, SMYD5, SLC25A31, TEX11, ESPL1,
EBI3, SLC25A20, FAM81A, ATG101, SIDT1, PRMT3, SCARA5, NKAIN4, SLC25A36, MSLN, IMPA2, SGCA, P2RY6, ACTN3, ENSA, KCNC3, CARD11, YJU2B, INTS6, STAT6, DRC9, RPS6KA4, ARMC6, NOA1, OLIG2,
PIAS3, PADI4, RMND5B, ASB14, MYL7, SFN, SARNP, ASF1B, PRR15L, CARS1, LIMK1, SELENBP1, C6orf136, SLC22A7, NOP9, NCF2, ADAP1, MTSS1, PSMB3, BSCL2, EIF2S2, RHOBTB2, ORC5, ITPK1, PADI2,
SAA2, IRF2BPL, TET2, METAP2, PLEKHG5, MOV10L1, UTP25, CHEK1, ENAH, LCT, TCAM1P, GRK6, GANAB, MOB3C, GIGYF2, FCGRT, ERCC6, CRY1, MEF2B, RCL1, SRFBP1, SLC1A4, MTO1, IRF8, PEMT,
CCDC9, COPS7A, DST, ALG13, NOP14, KIRREL2, DDC, SNRPA, EPC2, MTHFD1, H2AC4, NUFIP2, RAPGEFL1, CNOT11, GNMT, SLC6A1, RPTOR, GRIN2C, SSR2, PTCH1, SRPRA, RCOR1, ST3GAL3, GIPR, CCNE1,
CRYM, NIT2, PLEKHF2, GCSH, KPNA1, TAF1B, PCMTD1, NCOA7, DPP7, PIWIL2, HUS1, EIF2S1, NUBP2, MTERF1, POLR1B, DRD4, OPLAH, DHX8, CCDC25, LHX6, RINL, ATG16L2, TGM1, CFL1, DYRK4,
POLR2I, SAA3P, IARS1, NRP2, NCAM1, PABPC1, PCOLCE, DACT1, CRHBP, PKNOX1, PLCB3, TFRC, NR3C1, KDM5B, GABRA1, GLRB, SCAPER, PAQR5, MLX, E2F2, IFITM5, HOPX, MTR, APEX1, GATA1,
NUP98, EEPD1, FGF18, MTRR, MUTYH, FBLIM1, ATP1A3, CHGA, INSM1, FAM53B, GEMIN6, ACTN2, BOLA1, DDR2, LIG1, OXSR1, JPH4, SIPA1, PARVB, ITPR1, POP1, ATP2A2, FAM185A, GADD45B, GFM2,
RAD51C, CCNE2, ITSN1, CPT1A, ADA, HOXA5, DBT, PIM2, ABCE1, EXOSC2, EIF3C, SPDEF, PROSER2, LCK, IPO7, ADAM8, RPP25, OR8D4, IER2, ITPKA, HPCA, RRBP1, CABP4, GART, GNAI1,
LIFR, ABCC8, SLC25A19, INTS4, PPP1R15B, KRTAP5-1, LAMA1, FXYD2, PRPS2, ARHGEF1, NOXRED1, EXOC3L1, B3GNT1, CWF19L2, NDUFAF6, MMEL1, RRP1B, NOD1, KANK2, RNF138, RANBP17, NAA25, QTRT1, FARSA, PDE9A,
NLRP4, RPP14, GALNT10, NFASC, MAP7, PDE2A, ADISSP, TAF7L, RPL27A, SLC4A1, CDR2L, CHRNA9, INHBC, SYCP1, TIMM8A, PHAF1, GPT2, CCDC171, MTRES1, NR0B1, KHDC3L, HMCES, PTEN, PCSK1N, MREG,
DEDD2, PIERCE1, PCIF1, GNA14, KIF2A, EIF2B4, C6orf15, QKI, SPRED2, ARL15, NLRC4, NUP155, TMA16, ACAD11, OAS2, RBMXL2, GTPBP10, FGD1, APOM, PIF1, ERI1, SRPK2, SLC47A1, MRM2, FETUB,
INHBE, SMPD2, LRRC2, SLC7A5, ABHD10, SPTB, CCDC141, ERCC6L2, TMEM209, FBXO15, RDM1, TNRC6C, RPA1, CPA2, TRIM23, GLB1, C9orf152, ECSIT, TFE3, SMYD4, FGF17, SPATS1, ITGAL, BAG4, ABL2,
SEC14L2, ITPR3, KNOP1, PRR18, NSUN3, FUT2, STK31, KICS2, TDH, ARID5A, PADI3, PRMT5, COL5A3, KRTDAP, MMS22L, ST8SIA1, RFC5, PSPH, MPC1, NACC2, CSNK2A1, DNAJC2, MYO1F, OXNAD1, SIK1,
SLC11A1, SLIRP, PHF11, SCO1, SHE, FBXL21P, CCDC116, KDM3B, GGA1, SLC25A40, PC, RWDD2A, SH3GL3, HLA-A, ACAP1, PRPS1, TIPE2, PDE4D, EPHX1, CEND1, CATSPERZ, DDAH1, LTA, CCT3, KRT10,
PPM1B, LDHAL6B, C1orf174, MTA3, DUSP12, NMT1, CHAC1, SIRT5, STIP1, HNF1A, ARL4D, TBC1D21, NPM2, RPL11, VIRMA, SEPSECS, IFRD1, CHST3, NFIC, GCA, ATCAY, SGPL1, TERF1, CELF4, CASTOR1,
MON1B, RHD, CYP21A2, EBF1, IBTK, NPHS1, MTHFD2, RASIP1, DLGAP3, DRC8, TBC1D12, RIOK2, NEFL, GNG13, TESC, DNAJA3, TCOF1, EPRS1, ACACB, EEF1D, TCP11L2, KLHDC4, SOCS3, TRAF1, DPPA4,
NCAPD3, ATP4A, PPDPF, RLIG1, CLCA3P, RAPGEF3, INTS5, NEUROD1, ADRM1, AAMP, MYNN, PTGES, CRELD1, PRPF4, FCGR2B, ARF6, TMCO4, AARD, TLE4, TEX101, SPN, MED13L, CACYBP, SPIC, HELB,
FDXR, CFAP52, SOX2, TFDP2, ACAD9, PHB1, LMO1, TIPIN, CTNNAL1, DERL3, SAA1, NAMPT, JCAD, ACP5, PLEKHA4, MRC1, PIWIL4, NAPSA, AIM2, MT4, MCM3, TBC1D23, CHCHD10, FNDC1, NMNAT3,
HAND1, OR1E2, GAS2, ILF3, RITA1, APOC1, DAP3, PIRT, NUDT19, E2F4, MAGEE2, KDM3A, SCFD2, GNAZ, FAAP24, TBC1D9, PEAK1, DMTN, FGF7, CLSTN3, GJA4, TMEM81, LMTK1, HNRNPC, HPDL,
GOLM2, HK2, MORN5, TBC1D10B, SP2, GCLM, PDXK, SHMT1, EMX2, GBX1, BCDIN3D, TLE2, AASS, HELQ, NR1D1, MAP3K6, ASB1, SREBF2, NDUFAF7, POU2F2, SDCBP2, SYNGR4, CDC5L, NKRF, FZD5,
CFL2, PMEPA1, SLC5A11, HOXA7, TARS1, ALDH18A1, MTCL1, ACSL4, CYP4F12, ARHGAP45, LZTS3, COCH, CCDC88B, MLXIPL, MTFR1L, COQ8A, MAP4K1, SCRN3, SRM, MITF, MCM9, FASTKD2, ABCF2, DHODH, CHTF18,
GABARAPL2, SERPINB1, APLN, MTMR11, DLEU7, ACP6, ENTPD6, PFDN6, KANK4, CLCNKB, STAB1, HAPLN3, IPO8, PA2G4, CHCHD4, SUGT1, ST6GALNAC6, FGF3, SEPTIN1, PRSS42P, SLC23A2, THEM6, SOD1, GEMIN5, GABPA,
NEFH, FRMD6, ETV4, NUP188, SHMT2, LRRC15, CAMK2B, ASB6, PARP2, DEF6, BAIAP2L2, CLMB, NUTF2, NTPCR, ALAS1, DDIT3, L2HGDH, MEI4, RECQL5, CIDEC, TFEB, C19orf47, MYCN, ARIH2, MRPL15,
ENGASE, TLE1, CCL3, TASOR, RUNDC3A, MRPL33, ALDH16A1, ENG, ACSBG2, MVD, BDH1, E2F8, KDELR3, QPRT, CAPN5, CALB1, MLH3, RARS1, TIE1, PDZD4, DNAAF1, SHLD2, SULT4A1, DDX19B, SDF2L1,
AGFG1, SYNGR1, MRI1, ADK, GPD1L, TNFSF11, CAD, SGK1, AGPAT2, RRP15, PPIE, ENC1, ACACA, SERINC3, DNAJC5B, GNB1L, SORCS2, SEPTIN3, CYFIP2, ALDH3B1, SFRP4, CFP, EVA1A, GK5, GJB4,
TBL3, TFR2, GPX4, ABCB1, TFAP2C, TNFRSF25, ARHGAP19, IER5L, CYB5R1, LOC101929327, NOLC1, H1-6, RHBG, SIAH2, PRRC2C, ERCC4, NUPR1, SKP2, FUT7, IPO11, DDX21, CEP128, RRN3, MEP1B, PPP1R14D,
GRPEL2, PORCN, CHST10, TAGLN3, SET, BLM, DGKH, ESX1, MOBP, PCYT1B, RASA4, PBK, PLCG2, TMEM63C, KCNAB3, GALNT9, SLFN13, CAPNS1, KSR1, CYP2S1, GTPBP6, CRCT1, ALPK3, ADGRG2, KLF4,
AKAP1, C1orf54, BCAN, BDNF, GRWD1, NUCLEOLIN, CSNK2A2, RPAP1, BLVRA, KCNN2, CAPN3, DPPA2, OSBPL1A, RPL22L1, ATP13A4, AHSG, CEP97, EPHA2, SLC5A5, RAD50, DUSP1, BRPF3, DYNLT2, PCNX2, RASGRP4,
CLCN2, RTEL1, SEPHS1, AIFM2, TNFRSF13C, PPP1R15A, PLA2G1B, TICRR, SLC29A1, EP300, CINP, CIART, HSP90AA1, ALOX12B, DOP1B, GSTA2, RPUSD1, TRMO, ANKRD27, CD6, PCID2, C8orf82, CCND3, ABCA7, G3BP2,
MKKS, ERMP1, TESMIN, HROB, GPD1, CSH1, MICAL3, NCAN, CSPG5, FAM161A, ESRRB, DDX24, AQP3, ACADS, NUP58, PPP1R10, DNM1L, NSUN5, ARL5C, AARS1, CDX1, P2RY2, FUT2BP, ABHD14A, APLP1,
SMC3, CCNH, PHACTR3, MASP2, ANKRD13C, FBP1, GET3, MYC, EPB41L1, LAT, RFC1, RBPJ, PLCB4, POU5F1, LDHC, THAP1, TACR3, RABGGTB, EBNA1BP2, HTR5BP, SPNS1, CCDC77, GLIS1, PHGDH, EIF5A,
KLHL12, POLA2, BCKDHA, EIF4B, POLA1, FOXD3, MRPS12, ABTB3, MSH3, LSM4, PRSS41, HCK, SHISA3, MORC2, CPNE9, LMLN, HPS1, POU3F3, SLC25A26, DBP, HLTF, CRK, DGKE, ALOX5AP, LY6G6E,
ACER1, ETV2, ACTR6, FBP2, CTU2, METRN, ACBD4, PIAS4, PKP3, STMN2, FN3K, DUSP2, CFAP100, PSAT1, PGM2L1, ATP1B1, GDF3, CIDEA, PNPLA7, E2F1, NUDC, MRPL1, NOL10, DUS1L, NHERF4,
NEK5, ATP6V0A1, ING3, RCC1, DOCK6, NFX1, IFITM2, CD3D, S100A6, GRTP1, TFCP2L1, CACTIN, PDE4A, PHC1, SMTNL1, AOAH, PPM1M, INPP5D, MTFR1, TIMM23, TCP11, BCAT1, PRSS35, FXR1, RASAL3,
KLF15, ATP6V1C1, HERPUD1, PITPNC1, ASPSCR1, KRTAP4-9, CPNE5, SLC20A1, ANKRD24, FAM228B, PKD1L2, BCAS3, CD9, ASIC2, ARHGAP4, NRF1, MTIF2, GGT1, NLRP14, KNDC1, DEPTOR, CPN1, FUBP3, RHOA, SOCS2,
ECT2, AFG3L2, POLRMT, FOXN2, KYAT1, IFITM1, BHLHE40, ALKBH7, RAI14, TP53, MYH3, SLC35A3, DUS4L, LIPT2, NR2C2AP, ALKBH2, NFIB, B4GALNT4, CBR3, NQO1, DNAJC6, CHD5, NIPBL, NOTCH4, STRA8,
SNRPN, APCDD1, NACC1, PACSIN1, PALB2, AVEN, BPIFB4, PRX, HCFC1, SURF2, DMRTC2, GALNT6, NCF4, CEACAM18, UTP4, KIF5A, DMRT1, PLA2G4E, SLC36A1, DKC1, CBFA2T3, ATP6V0A4, TAF5, BABAM2, IRF5,
COQ3, PNP, IL34, NUDCD1, ATXN2L, CA8, SIN3B, TBC1D31, THY1, ARCN1, MYH14, LMTK2, MED20, HAL, SHQ1, CYP4F22, PADI6, FIG4, TEX14, HIBADH, STON2, SERBP1, CTBP2, BMERB1, RNASEH1,
EPS8, NKX2-4, LTV1, CCR10, SPAG6, CDS1, ADIPOQ, TOMM40, JSRP1, FASTKD4, NDOR1, ALDH6A1, C4B, ECHDC2, MARS1, CDKL2, HMGXB4, H2BC26, KCTD7, ODAD3, GPBP1L1, CCDC85A, SMAD7, HIPK4, ADAMTS9,
GLDC, DRG2, JAM2, COQ9, ARHGAP8, LAPTM5, PLA2G2C, MPV17L, NAAA, ANGPTL4, PTGDS, ACY1, ARL4A, TMEM143, PENK, MESP1, GLYCTK, PPRC1, TMOD3, SALL4, NVL, BOP1, SNED1, CNNM2, TBC1D13,
PTPN7, RNASEH2A, AQR, PPIP5K1, LDLRAD4, AGFG2, HDGF, LAS1L, GGCT, PLA2G5, GIP, FPGS, MCPH1, HSPA4, CLPP, RARG, GRM5, PPAN, NOP10, IL17B, LIPE, TPRN, MSH4, METTL1, ASNS,
PPM1J, GPX6, TIGAR, EGF, SLC34A3, ALDH1A3, PRMT7, CEACAM19, INHBB, GARS1, SETX, LYRM1, KIF9, NSF, FHOD3, C1S, AHSA1, FGFR4, CA12, CBLN1, CCL25, RUNX1T1, CHST8, MRPS18B, STRIP2,
SMPDL3B, BCL2L10, NANOG, JADE2, GNPNAT1, HORMAD2, MRAS, DVL2, DHRS4, SUGP2, C3orf62, PHLDA1, FGD2, SLC26A9, ABCG1, SNTB2, LYAR, SLC25A41, RARS2, CDC25A, LGALS4, CCDC92, FGF11, AHCY, C21orf91,
NMNAT2, GSTA3, SNX11, ARHGAP26, ITGA6, P2RX5, PHOX2A, EGFL6, STAG3, LOC100505767, SLC38A5, NOCT, CDYL2, NELFA, SSUH2, CUL5, GSDMD, PSMD7, KLF9, PRODH, GID8, CYP3A7, RNF17, FGF21, MAG,
SACS, POLR1G, ALS2, MTMR3, ARL14EP, STAT4, LAMP3, CSAD, RPSA, ATP5F1B, SBNO1, ATG13, REEP3, ACTN4, PECAM1, SRSF10, CRLF3, SPTA1, RGCC, AGO3, ADORA2B, LRCH4, CHEK2, CEACAM1, CD52,
MMS19, CHRNA7, ENOX1, NDRG2, MYRIP, NCOA3, DCUN1D3, TMEM263, GLE1, RCCD1, ATIC, RAB27A, DNTTIP2, ALDH2, SCGB3A1, PPP2R1B, NARS1, THOC5, CDC6, GRID2, ABT1, CHD9, RANBP1, MCRIP2, CHRM3,
TAF13, H4C9, SLC26A6, CLCA1, MINDY1, NPTX2, OXR1, OSBPL10, NECAB3, EXOSC5, TMPRSS6, TCAIM, MANBA, REEP6, N4BP3, ADIPOR1, DPP4, ATP8B3, CBS, METTL2A, SPZ1, GATAD2A, BRCA1, RASAL1, PDE8A,
CENPU, AMHR2, TAF1, NOS3, RBP7, PSMD2, FNBP1, CA2, RANGAP1, MEOX1, MYB, SOX15, ATM, PTGS1, IPO4, TP73, AATF, DAPP1, CITED4, PIAS2, RIMS3, GSDMA, NAT8B, SLC23A1, SH2D5,
MKNK1, SGSM3, PCBP2, ELAVL1, SLC9B2, CDK18, SAMM50, CAMKV, MMP17, SPRY4, REN, ATAD2, METTL15, MKRN1, SYT9, ADCY3, AGER, NTHL1, KLK1, AMN, EPOP, LYPD6, MOSPD3, MS4A6A, MCL1,
RPN1, TADA2A, GADD45GIP1, TCF7, RHCG, RBBP4, CORO1A, ARHGAP9, HAS1, TMEM40, CRYGN, RPF2, GRHL1, PNLIP, ANPEP, LRRC27, CABP1, KCNT2, PPIF, CALB2, MST1, PRPF31, ADGRB1, PCOLCE2, LPIN1,
TEKT1, RRP12, METTL5, ATF1, SYCP3, KLF10, SEMA4D, RNF135, RAPSN, CHIC1, APOD, NF2, HMCN2, RASGEF1C, DNMT3L, NRN1L, RECQL4, IPO5, ODC1, CCDC28A, LAG3, SLC2A6, MPHOSPH10, SLC25A46, SMYD3,
NPL, GYS1, TEF, PUM3, IGSF21, H4C4, ADGRB2, RAD9B, PGBD5, SNTA1, LYPD3, SBNO2, HSF5, ENPP2, C1orf56, KCNN4, HSPD1, ACCSL, FANCD2, CCPG1, RBM44, DCTPP1, LGALS9, CDK5RAP3, AQP9,
TM7SF3, OVOL1, SMG7, MYSM1, GPA33, RSPO1, LGALS7, MUM1, MTRF1, MCM10, GTPBP4, RAPGEF1, ABHD11, TMEM120A, DAZL, CD1D, DCUN1D4, ICOSLG, SPRYD4, TRIM24, PPP2R2D, PIM3, COL17A1, HAUS6, COL13A1,
C5AR2, ANKRD35, RAD54L, SLC45A4, CASZ1, RYR1, PIP4P1, FANK1, EPHX2, SCYL3, MTA2, AKAP19, FAM117A, IFRD2, AVPI1, TFB2M, SPP1, CCNC, PZP, FAM78A, TSLIG3C, EFHD1, HSD17B1, APOA2, H2AX,
INO80, LSG1, COX8C, CEP57L1, C16orf54, TMPRSS5, POU3F1, LY75, CALML4, RUNDC3B, PFKP, SLC1A5, MRPS14, DNAJB13, MICAL1, ASS1, PHF19, KAT6B, SUB1, TAF6L, OLIG1, GMPPB, KLF16, TMEM45A, EFCAB6,
CWH43, RUVBL1, RAD54B, AGXT, LASP1, ITGA9, KDM4C, SENP3, NOTUM, NPR3, TOMM70, GUCA1A, HSPA9, SLC25A39, RASGRP2, COBL, F2, TOM1, CFAP263, ADGRD1, AASDHPPT, AKAP10, HOXD13, KAT7, NOC3L,
PNO1, PLA2G4F, TBC1D10A, EIF3B, CLUH, PWP2, PMM1, AVP, SMC2, MCEMP1, APOBEC1, EIF4ENIF1, CEP55, RSPH1, CDK6, DOHH, CPS1, GABRB3, SLC16A10, RAPGEF5, RAMP3, GFPT2, SPNS3, NSUN2, ACKR5,
MST1R, TGM2, GPX1, MNT, TCF19, MORC3, MTCH2, APOE, ALMS1, GTF2A1L, MRPL38, CEP41, NOL6, TNNI3, CCDC43, ACP7, PRPSAP2, SYCE2, SLC5A1, LTBP4, RRP9, KBTBD13, GJB3, NCOR1, HID1,
CHI3L1, GLUD1, PLEKHG4, KIT, AK2, MRPS5, NIBAN1, POLD1, FFAR2, ATF4, FIGLA, PNKP, BMS1, NIPAL4, TCP1, ST8SIA5, TOR1AIP2, CLGN, ELOVL6, DMAC2, KLHL11, TARM1, PLXDC1, RANGRF, CAVIN4,
MRPL36, DUSP9, SARS1, SOS1, TMEM231, ATRX, BNIPL, PNPLA3, GPD2, CLCN1, KRR1, RPP38, HYCC1, MYO1A, SEC14L1, MTM1, SLC1A1, ERCC6L, FOLR1, TRAPPC13, SLC7A3, ATG2A, DDX39A, DGLUCY, TAF3,
SAPCD1, MRPS24, TRIB3, FBXO22, ISYNA1, EMC8, GDF15, PRDM16, ACTR3B, PTPN22, BARD1, DEPDC7, NPC1L1, CSF1, REST, TRIM2, EN2, ARHGEF4, HELLS, SEMA4B, DLGAP1, RBPMS2, FTSJ3, NOC4L, MRPS27,
APOBEC3B, ARRDC2, FANCM, DPH2, NRROS, FKBP11, TMPRSS12, SLC6A9, RPL13, KCNS3, NECAP2, POLR1E, ID2, INTS10, SUZ12, PNPO, CMSS1, MYH4, AADAC, NANP, COLGALT2, PTGER4, EVC, CCT6A, FOLR2,
SMARCAD1, EPX, STOML1, BCL6B, MSH6, HAX1, HSF2, KCTD8, INSC, POLD2, PTCD3, GMEB1, CSTF2, TNPO3, SIGIRR, TAMALIN, ASXL2, MYBBP1A, MRPL45, PARP1, MYO7A, ATXN3, DTX1, SORD, MORC1,
PHF20, SMPD4, INO80C, L3MBTL2, MLC1, ETV5, TAF5L, SPOUT1, CLCA4, FKBP4, KRT17, RBM15, NAIF1, KAT2A, RPL7L1, GNG3, NPTXR, OASL, MESD, KMT2C, CALCA, PPA1, GLUL, NUP107, SMCR8,
MFAP3L, HEATR3, LIN7B, MIEF1, MAP10, HOXB13, PDP1, INPP5B, SLC6A7, GLI1, ALPL, WHR1, GPAM, PUS7, BOLL, INO80E, MIA2, HEXIM2, NUP93, GFOD1, DNA2, SRMS, ECE2, ATG2B, ALDH1A2,
TWNK, MYO5C, NEURL1, OOEP, SLC39A14, DNASE2, CCND1, CSRNP1, SRPK1, PKHD1, DOC2A, C16orf95, CLMP, SMARCA5, PTCH2, CBX6, REG1B, SIGLEC8, MIB2, IRAG2, CEP85, NAGS, CNOT9, SULT2B1, PIPOX,
PLA2G2E, MGLL, ADAM19, HLF, GGT6, CRISP1, DYRK3, ANKRD9, OSBPL3, S100A13, HEATR1, KLK3, BBLN, SFXN2, PLEKHA7, TEKT4, CDX4, PPM1N, EOMES, SLC7A8, CNTROB, DHX58, LONP2, PRKAR2A, H3C1,
ASGR2, PCK2, STEAP1, LY6G6D, PIP5KL1, NECAB2, DNAJC27, TMPRSS13, COX7A1, RNASET2, JAKMIP1, AURKC, SNAI3, RXRG, FOXRED1, POLE4, CPSF4L, STAC3, NAT10, SPINK2, NEXMIF, KCNK7, GNL3, LRPAP1, PAX1,
KBTBD8, RPS6KA5, ABHD3, CHCHD5, NPR1, TMC6, ICAM1, ADAM23, ITGA7, TIAM2, LCTL, BTRC, KIFC3, MRPL37, GAP43, THUMPD3, MACO1, GPR155, TCF15, CFH, MRPL17, SIRT6, PRRT3, MRE11, CCHCR1,
LGALS12, TIMM10, PEG3, OTUB2, KCNK5, EIF1AX, CA6, CDC45, MYL11, NEIL2, EEF2K, TLE5, PUS1, GEMIN4, CDK2, HDAC4, SLC7A9, HMMR, MYO1G, RGS14, PIGA, LRRC34, BRME1, NR5A2, SLPI,
PLK3, GLRA3, BCKDHB, DEMA1, RNFT1, GNAT2, EIF4EBP1, FAM110D, TAF6, SGK2, HDC, ANXA8, ITK, AQP5, FTHL17, TMPRSS11F, CRBN, FXYD6, HHIP, ANKRD17, LRRIQ4, NCAPH2, ST13, BCL3, GADD45A,
BCLAF3, SYT4, RAB3IL1, ELAVL3, ACAP2, MGA, WASHC4, ACSL1, NGFR, MAPDA, PDYN, LARS1, FAM131C, PTGES2, POLE, RAB40C, PSTPIP2, SERPINA3, FGF1, PRMT8, CD300LF, LYPLAL1, PELP1, FER, IPMK,
TNFSF12, ITGA8, H1-1, STAC2, CWF19L1, RND1, METTL4, QTRT2, CPLX1, APOC2, ITGAE, MRPL35, TGIF1, SI, PDHA2, PPM1K, ARHGAP30, PRDM4, EXOSC4, SPMAP1, FCHO1, JUNB, PROM2, HSPBAP1, RPE,
DPYS, MCF2, AP3M2, KRT79, CDADC1, STK40, MVK, GPN2, KMT5C, BRD8, HOXB7, CCP110, SIRT1, SLC3A2, KLF8, DHX40, GCAT, PML, RBM28, ANAPC10, NOP2, FKBP5, BRWD1, FBXO43, GATD3,
RNMT, CAPSL, DTYMK, PITPNM2, AOC3, CNOT3, THOP1, DHX33, NUP85, CAMTA1, TMEM64, NSRP1, CRIPTO, CENPO, FKBP6, MKRN2, MFNG, SLC25A5, PHKG1, C2CD4B, ASB16, EVPL, SOD2, PRMT2IP, PER1,
CYRIA, ATG14, RESF1, CTDP1, TBC1D15, ITGB7, GSTA1, FGR, KRT71, LAMC1, DENND2C, FAM111A, MAB21L4, SEMA4A
